# structural constituent of nuclear lamina

Organism: Gallus gallus
Source: Gene Ontology annotations
Aspect: molecular function
Evidence codes: IEA electronic annotation; ISS sequence or structural similarity

The action of a molecule that contributes to the structural integrity of nuclear lamina.

Genes annotated directly (2):
- LMNA (lamin A/C): enables, ISS
- LMNB1 (lamin B1): enables, IEA

Identifier: GO:0160123
Parent terms: is a structural molecule activity
